osteogenesis imperfecta type 15
Rattus norvegicus, Rat Genome Database disease ontology annotations

An osteogenesis imperfecta that has material basis in mutation in the WNT1 gene on chromosome 12q13.

Identifier: DOID:0110347
Synonyms: OI15; OI, type XV; osteogenesis imperfecta type XV
Parent terms: is a autosomal recessive disease; is a osteogenesis imperfecta
Evidence codes: ISO sequence orthology

Genes annotated directly (2):
- Gbe1 (1,4-alpha-glucan branching enzyme 1): ISO from ClinVar PMID:25741868
- Wnt1 (Wnt family member 1): ISO from ClinVar PMID:23434763 | susceptibility, ISO from OMIM
